ZNF37A
Homo sapiens, miEAA, NPInter mature

microRNAs (6):
- hsa-miR-18a-3p
- hsa-miR-640
- hsa-miR-346
- hsa-miR-337-3p
- hsa-miR-218-1-3p
- hsa-miR-3159
